Haematoxylin
Homo sapiens, DSigDB

Evidence: ChEMBL activity

Targets (4):
- KDM4E (lysine demethylase 4E): Potency 14125.4 nM
- RECQL (RecQ like helicase): Potency 12589.3 nM
- MAPT (microtubule associated protein tau): Potency 14125.4 nM
- HPGD (15-hydroxyprostaglandin dehydrogenase): Potency 11220.2 nM
